Organism: Bos taurus
Source: Gene Ontology annotations
Aspect: biological process
Evidence codes: IEA electronic annotation

Genes annotated directly (1):
- SHANK1 (SH3 and multiple ankyrin repeat domains 1): involved in, IEA

GO term: determination of affect
Any process in which an emotional response is associated with a particular sensory stimulation.
Identifier: GO:0050894
Parent terms: is a sensory processing
